SCNN1G (Homo sapiens): relations recorded in MSigDB transcription factor motif sets

SCNN1G has its expression controlled by ATP12A; ESRRA; FOXJ1; MYOG; SF1; SP1; TCF3; TEF; ZEB1.